LINC00523 (Homo sapiens): relations recorded in curated interaction databases

LINC00523 interacts with CUL9 (BioGRID) [PMID 31343991]; MAPT (IntAct) [PMID 35063084].